Organism: Mus musculus
Source: CellMarker 2.0
Tissue: Lymph
Condition: normal

Marker genes (5):
- Cd14 (CD14 antigen): review (PMID 35139365)
- Xcr1 (chemokine (C motif) receptor 1): experiment (PMID 32673538)
- Irf8 (interferon regulatory factor 8): experiment (PMID 32673538)
- Ccr2 (C-C motif chemokine receptor 2): experiment (PMID 32673538)
- SCT3: review (PMID 35139365)

Cell type: Monocyte, Lymph
Cell Ontology: CL:0000576
Papers: Meta-Analysis of Leukocyte Diversity in Atherosclerotic Mouse Aortas. Circulation research 2020 (PMID 32673538) | Neuron-derived neuropeptide Y fine-tunes the splenic immune responses. Neuron 2022 (PMID 35139365)
